Organism: Gallus gallus
Source: Gene Ontology annotations
Aspect: biological process
Evidence codes: IBA biological aspect of ancestor; IEA electronic annotation

Genes annotated directly (2):
- TRIL (TLR4 interactor with leucine rich repeats): involved in, IBA; IEA
- PKP3 (plakophilin 3): involved in, IEA

Further genes annotated to more specific terms (33):
PRKCZ, TGFB2, DENND1B, SEMA7A, TGFBR2, IL10, NR4A3, SIRT1, TGFB3, IL1RL2, CD74, KIT, IL18R1, IRF5, CD226, APOA1, TBX21, PCASP1, ARID5A, B2M, RSAD2, TNFRSF1B, C1orf106, MIF, CLNK,
DDX1, LAPTM5, BCL6, TRAF6, DHX36, TRAF2, CD81, CALHM6

GO term: regulation of cytokine production involved in immune response
Any process that modulates the frequency, rate, or extent of cytokine production that contributes to an immune response.
Identifier: GO:0002718
Parent terms: is a regulation of cytokine production; is a regulation of production of molecular mediator of immune response
Regulates: regulates cytokine production involved in immune response
Child terms with annotated genes: negative regulation of cytokine production involved in immune response (7); positive regulation of cytokine production involved in immune response (25); regulation of T cell cytokine production (13); regulation of natural killer cell cytokine production (3); regulation of dendritic cell cytokine production (3); regulation of macrophage cytokine production (7); regulation of mast cell cytokine production (3)
